# wdr6

Organism: Homo sapiens
Source: Harmonizome dataset GeneRIF Biological Term Annotations
Set type: biological term
Association: gene-biological term associations from literature-supported statements describing functions of genes
Measurement: association by literature curation

WD repeat domain 6. This gene encodes a member of the WD repeat protein family. WD repeats are minimally conserved regions of approximately 40 amino acids typically bracketed by gly-his and trp-asp (GH-WD), which may facilitate formation of heterotrimeric or multiprotein complexes. The encoded protein interacts with serine/threonine kinase 11, and is implicated in cell growth arrest. [provided by RefSeq, Aug 2008] (NCBI Entrez Gene Database, 11180)

Genes (4):
WDR6, CDKN1B, IRS4, STK11
